spermatogenic failure 100
Homo sapiens, Alliance of Genome Resources disease annotations

A spermatogenic failure characterized by male infertility due to asthenoteratozoospermia resulting from multiple morphologic abnormalities of the sperm flagella that has material basis in homozygous or compound heterozygous mutation in the DNAH12 gene on chromosome 3p14.

Identifier: DOID:0070729
Synonyms: SPGF100
Parent terms: is a autosomal recessive disease; is a spermatogenic failure
Evidence codes: IAGP association of genotype and phenotype

Associated genes (1):
- DNAH12 (dynein axonemal heavy chain 12): implicated, IAGP
